Organism: Mus musculus
Source: Gene Ontology annotations
Aspect: biological process
Evidence codes: ISS sequence or structural similarity

Shown not to apply (1):
- Pdgfa (platelet derived growth factor, alpha): involved in, ISS

Further genes annotated to more specific terms (13):
- Bmp4 (bone morphogenetic protein 4)
- Bmp7 (bone morphogenetic protein 7)
- C3 (complement component 3)
- C3ar1 (complement component 3a receptor 1)
- Cflar (CASP8 and FADD-like apoptosis regulator)
- Egr1 (early growth response 1)
- Ifng (interferon gamma)
- Il6ra (interleukin 6 receptor, alpha)
- Itgb3 (integrin beta 3)
- Pdgfb (platelet derived growth factor subunit B)
- Pdgfd (platelet-derived growth factor, D polypeptide)
- Serpinb7 (serine (or cysteine) peptidase inhibitor, clade B, member 7)
- Wt1 (WT1 transcription factor)

GO term: regulation of glomerular mesangial cell proliferation
Any process that modulates the frequency, rate or extent of glomerular mesangial cell proliferation.
Identifier: GO:0072124
Parent terms: is a regulation of cell population proliferation
Regulates: regulates glomerular mesangial cell proliferation
Child terms with annotated genes: negative regulation of glomerular mesangial cell proliferation (4); positive regulation of glomerular mesangial cell proliferation (9); regulation of metanephric glomerular mesangial cell proliferation (2)
